# Nandrolone phenpropionate

Organism: Homo sapiens
Source: DSigDB
Evidence: text mining of abstracts

Genes named with it (116):
- ABCA1 (ATP binding cassette subfamily A member 1): PMID 21949871, 21802298, 20194748, 22383537, 22993659, 23349801
- ACVR1B (activin A receptor type 1B): PMID 21191412, 22685232, 21784102, 22056140, 24139759, 22039367
- ACVR1C (activin A receptor type 1C): PMID 22685232, 23342175, 22954591, 23127248, 22086737, 22086737
- ACVR2A (activin A receptor type 2A): PMID 20071511, 20140012, 22177086, 23633461, 23527246, 20886391
- ACVR2B (activin A receptor type 2B): PMID 20071511, 23788712, 22911153, 22074949, 22431721, 22869749
- AKR1B1 (aldo-keto reductase family 1 member B): PMID 21617230, 23702408, 21385936, 24865381, 24169563, 22154572
- ALB (albumin): PMID 23072626, 21816427, 22749116, 21510844, 20955659, 20039312
- BAMBI (BMP and activin membrane bound inhibitor): PMID 23469285, 23168040, 23807684, 23807684, 20107078, 20886049
- BDNF-AS (BDNF antisense RNA): PMID 23973291, 23660593, 20175187, 20175187, 21919889, 20105316
- BEST1 (bestrophin 1): PMID 22894762, 20700111, 22449443, 21356379, 21138941
- BMP15 (bone morphogenetic protein 15): PMID 20471981, 20032053, 19752047, 22467494, 21900682
- BMP2 (bone morphogenetic protein 2): PMID 22077155, 23322722, 24555430, 24555430, 21266662, 23500646
- BMP3 (bone morphogenetic protein 3): PMID 23451274, 22074949, 20670841, 21931629, 20143330, 20143330
- BMP4 (bone morphogenetic protein 4): PMID 24950969, 22890895, 24693198, 21169079, 23115636, 23807506
- BMP6 (bone morphogenetic protein 6): PMID 21736832, 20032053, 23800970, 22467494, 21855989, 20739376
- BMP7 (bone morphogenetic protein 7): PMID 19108831, 19108831, 20385559, 23850470, 19781545, 21890009
- BMPR1A (bone morphogenetic protein receptor type 1A): PMID 22611157, 22872577, 20463050, 21855989, 20739376
- BMPR2 (bone morphogenetic protein receptor type 2): PMID 21736832, 24936649, 21503889, 21829661, 24018044, 23142694
- BRD2 (bromodomain containing 2): PMID 20233786, 24665930, 20207724, 21952240, 22106407, 21700720
- CCN2 (cellular communication network factor 2): PMID 21473864, 21868453, 21377836, 22915069, 21353876
- CD44 (CD44 molecule (IN blood group)): PMID 24403068, 21763751, 24647685, 20843788, 24073846, 20043076
- CD55 (CD55 molecule (Cromer blood group)): PMID 22588303, 20641036, 22845186, 21496809, 24670460, 22202673
- CDH2 (cadherin 2): PMID 21538922, 24710147, 25068117, 25068117, 19288218, 21679124
- CDT1 (chromatin licensing and DNA replication factor 1): PMID 24139696, 23767829, 23851042, 23855623, 23500006
- DDR2 (discoidin domain receptor tyrosine kinase 2): PMID 21513905, 21513905, 23850470, 22149969, 21208046, 20664637
- DKK1 (dickkopf Wnt signaling pathway inhibitor 1): PMID 24520934, 22992953, 23259909, 20559569, 19818205, 20629616
- EGF (epidermal growth factor): PMID 19799903, 22503865, 23822979, 22202673, 22532569, 21788281
- ENG (endoglin): PMID 24166734, 20414677, 21979437, 24714770, 20373592, 20345718
- FGF13 (fibroblast growth factor 13): PMID 23975802, 20720011, 20207225, 21747344, 23300662, 22749116
- FGF7 (fibroblast growth factor 7): PMID 24028822, 24143282, 20680027, 20887097, 20887097, 23996199
- FN1 (fibronectin 1): PMID 20498857, 24883308, 20955695, 20457668, 20843788
- FOXA2 (forkhead box A2): PMID 22132182, 24518969, 24434355, 23664011, 22911885, 23249309
- FOXL2 (forkhead box L2): PMID 20233786, 20598900, 21700720, 21700720, 23567549, 20110644
- FOXO3 (forkhead box O3): PMID 24830779, 23322722, 19959771, 19959771, 22476926
- FSHR (follicle stimulating hormone receptor): PMID 23767829, 23747729, 21664422, 23855623, 21821720
- FST (follistatin): PMID 19032436, 24040508, 20637060, 24704339, 21917874, 23297191
- FSTL3 (follistatin like 3): PMID 23164397, 20007937, 21900845, 23407452, 23407452, 23702408
- GCG (glucagon): PMID 22374243, 22113197, 20887097, 23996199, 21048796, 21048796
- GDF11 (growth differentiation factor 11): PMID 24635723, 21852401, 20385559, 23022195, 24627466, 24298022
- GDF9 (growth differentiation factor 9): PMID 21251980, 23567549, 23446452, 20110644, 20032053, 21829661
- HBB (hemoglobin subunit beta): PMID 25025373, 23939631, 23261964, 24715706, 20162623, 19395281
- HNF4A (hepatocyte nuclear factor 4 alpha): PMID 24112234, 24112234, 22123608, 22292891, 24305377, 20043076
- HPD (4-hydroxyphenylpyruvate dioxygenase): PMID 22399555, 23525481, 19864340, 20533325, 24635723, 23127248
- ID1 (inhibitor of DNA binding 1): PMID 20042595, 20032053, 20463050, 23142694, 21092277, 24705254
- ID2 (inhibitor of DNA binding 2): PMID 20032053, 20675306, 20463050, 20934799, 24705254
- IGFBP1 (insulin like growth factor binding protein 1): PMID 24633910, 21778219, 20375217, 24424069, 23439008, 20723802
- IL10 (interleukin 10): PMID 19641514, 24489316, 21736662, 24639350, 21659477, 21389328
- IL3 (interleukin 3): PMID 24139696, 21366978, 23446452, 21256182, 22548442, 21679124
- IL5 (interleukin 5): PMID 20530742, 20926007, 20110644, 21047417, 23024260, 24302632
- IL6 (interleukin 6): PMID 23000342, 24137020, 23104848, 21736662, 24395917, 21320787
- INHA (inhibin subunit alpha): PMID 21092084, 21741437, 20110644, 20565978, 19752047, 23835743
- INS (insulin): PMID 23293299, 21270052, 23103164, 24706779, 21143387, 23719997
- IRF6 (interferon regulatory factor 6): PMID 21445090, 24639350, 22855279, 23116663, 24448807, 20664637
- ISYNA1 (inositol-3-phosphate synthase 1): PMID 22425195, 23221368, 22483960, 19681171, 23146752
- KIT (KIT proto-oncogene, receptor tyrosine kinase): PMID 20130270, 24781282, 21668453, 21679124, 22179674
- KLF4 (KLF transcription factor 4): PMID 23326334, 22992953, 24736627, 21179244, 22827356, 22339199
- LBX1 (ladybird homeobox 1): PMID 20504287, 20734356, 20618434, 23360087, 21351873
- LCN1 (lipocalin 1): PMID 20039312, 22187378, 22187378, 20695382, 20695382, 20546954
- LEP (leptin): PMID 21917874, 23604693, 20702576, 20573726, 22434705, 23500006
- LGALS13 (galectin 13): PMID 20044446, 20044446, 21659041, 21659041, 20373592
- LIF (LIF interleukin 6 family cytokine): PMID 22109880, 21390254, 20705585, 23863483, 20228378, 20042595
- MAPK3 (mitogen-activated protein kinase 3): PMID 20675210, 22503865, 23349801, 22029416, 20736313, 20736313
- MIXL1 (Mix paired-like homeobox): PMID 23300662, 20502661, 22918814, 20887097, 21855631
- MMP9 (matrix metallopeptidase 9): PMID 21727023, 20546954, 23346073, 24337385, 20105316
- MPV17 (mitochondrial inner membrane protein MPV17): PMID 22071106, 22761025, 23229308, 21684060, 21400570, 22997712
- MSTN (myostatin): PMID 21798080, 23695214, 23169607, 24707881, 22894762, 23607881
- MXD3 (MAX dimerization protein 3): PMID 20233786, 21378277, 21784102, 24141247, 22645522, 22644778
- MYC (MYC proto-oncogene, bHLH transcription factor): PMID 24736627, 21044011, 22827356, 22339199, 21305472
- NANOGP8 (Nanog homeobox retrogene P8): PMID 23154981, 22613812, 23863483, 24256991, 22760161, 21044011
- NEK3 (NIMA related kinase 3): PMID 21983015, 22130450, 23858627, 23858627, 22748444, 22748444
- NEUROG3 (neurogenin 3): PMID 22143165, 22056147, 21931641, 22113197, 22123608, 21048796
- NKX6-1 (NK6 homeobox 1): PMID 22960178, 23954819, 22563503, 22123608, 21855631
- NLK (nemo like kinase): PMID 21389051, 23000342, 24714770, 23547776, 20226263, 22897387
- NODAL (nodal growth differentiation factor): PMID 22724507, 22613812, 23342175, 23206893, 20670841, 20210627
- NSG1 (neuronal vesicle trafficking associated 1): PMID 21897392, 23604693, 21998670, 22761777, 22584670, 22434705
- OPTN (optineurin): PMID 24752577, 23034983, 20825377, 21356379, 24395917, 24395917
- PCNA (proliferating cell nuclear antigen): PMID 23527246, 20110644, 22872577, 22154572, 21404461
- PDSS1 (decaprenyl diphosphate synthase subunit 1): PMID 22398444, 22588303, 21116116, 23664011, 21797755, 21364553
- PDX1 (pancreatic and duodenal homeobox 1): PMID 22960178, 19910415, 23954819, 24932602, 22056147, 20440469
- POLD4 (DNA polymerase delta 4, accessory subunit): PMID 21802298, 21273059, 22313861, 21069736, 20162623, 20169621
- PPARG (peroxisome proliferator activated receptor gamma): PMID 21169079, 21343760, 21919889, 22208735, 24028822, 24044676
- PTEN (phosphatase and tensin homolog): PMID 23547776, 20042595, 21613322, 22872577, 21855989
- PTH (parathyroid hormone): PMID 21797755, 20375217, 21890009, 21524248, 20629616, 22001129
- RASGRF1 (Ras protein specific guanine nucleotide releasing factor 1): PMID 20955659, 25084468, 24403068, 24334537, 24112234, 22095466
- REG3A (regenerating family member 3 alpha): PMID 20175187, 20175187, 20175187, 24647685, 21454478, 24166453
- RNASEH2A (ribonuclease H2 subunit A): PMID 22180088, 22180088, 22180088, 21829441, 21829441, 21829441
- ROCK1 (Rho associated coiled-coil containing protein kinase 1): PMID 20209104, 20498064, 20133595, 23807506, 21731500, 20071511
- S100A1 (S100 calcium binding protein A1): PMID 22624453, 20036928, 21090084, 23346073, 23346073
- SCN5A (sodium voltage-gated channel alpha subunit 5): PMID 20147335, 19108831, 24256991, 23850470, 24051169
- SERPINB2 (serpin family B member 2): PMID 22641690, 22383537, 24305025, 22286157, 22286157, 22155034
- SH2B3 (SH2B adaptor protein 3): PMID 21281489, 22123608, 23996199, 24305377, 21855631
- SLC22A3 (solute carrier family 22 member 3): PMID 21731500, 21861689, 24960041, 22613812, 22573702, 23592270
- SLC2A2 (solute carrier family 2 member 2): PMID 24932602, 21069736, 20440469, 20440469, 22563503
- SMAD1 (SMAD family member 1): PMID 19910415, 24290497, 20042595, 23206893, 22611157, 20955695
- SMAD2 (SMAD family member 2): PMID 19782349, 21079647, 20207225, 20074723, 21402155, 21731500
- SMAD4 (SMAD family member 4): PMID 20498064, 22075558, 20235236, 22290475, 23830984, 21353877
- SMAD9 (SMAD family member 9): PMID 22290475, 22383537, 24752577, 23284691, 22656308, 20625653
- SOD1 (superoxide dismutase 1): PMID 22336094, 21897392, 21509459, 21047417, 24448807, 21408162
- SOST (sclerostin): PMID 22011785, 22155511, 21890009, 21524248, 20629616, 22001129
- SOX17 (SRY-box transcription factor 17): PMID 22132182, 24518969, 24434355, 23249309, 22427920, 21463501
- SOX2 (SRY-box transcription factor 2): PMID 22573702, 23326334, 22911885, 21852401, 24736627, 22760161
- SOX9 (SRY-box transcription factor 9): PMID 21931747, 24532713, 24892945, 23500646, 21855631
- STAT3 (signal transducer and activator of transcription 3): PMID 22569365, 22216087, 21179244, 22339199, 22339199, 20210627
- TACR2 (tachykinin receptor 2): PMID 23072626, 19910415, 23497306, 22427920, 20955658, 22123608
- TBX1 (T-box transcription factor 1): PMID 22956106, 24650939, 20705585, 22149969, 21266662, 20559569
- TGFBR1 (transforming growth factor beta receptor 1): PMID 23342175, 21273059, 22155511, 22656308, 20955695, 21353876
- TGFBR2 (transforming growth factor beta receptor 2): PMID 20522646, 24166734, 20418486, 22761777, 20197483
- TGFBR3 (transforming growth factor beta receptor 3): PMID 23092981, 22296042, 22267736, 20160125, 21353886, 21664422
- TLK2 (tousled like kinase 2): PMID 19699739, 20385559, 24165200, 21353874, 21763751, 21353885
- TLR4 (toll like receptor 4): PMID 22037168, 23665022, 23665022, 24739055, 24448807, 21995947
- TNF (tumor necrosis factor): PMID 22039367, 23344890, 23344890, 24144207, 22313861, 23116663
- TRAPPC9 (trafficking protein particle complex subunit 9): PMID 23695214, 24579747, 21251980, 21625121, 24273483, 23973291
- TSC1 (TSC complex subunit 1): PMID 22613783, 21475961, 22685544, 20732443, 24332943, 20197483
- TYRP1 (tyrosinase related protein 1): PMID 21382504, 21846490, 21353886, 20732325, 20732443, 20736313
- VEGFA (vascular endothelial growth factor A): PMID 21343760, 24714770, 22477338, 24685646, 23115080, 21788281
- WNT3A (Wnt family member 3A): PMID 22132182, 20920900, 23719997, 24518969, 22082986, 23954819
